mitotic nuclear division (GO:0140014)
Drosophila melanogaster, FlyEnrichr library GO Biological Process 2018

Set type: genes annotated to a Gene Ontology biological process

Genes (66):
aurA, aurB, aust, ball, barr, bel, borr, BuGZ, Cap-D2, Cap-G, Cep135, CG32318, CG8188, CG9286, chb, CycA, Det, Diap1, Diap2, Fign, gammaTub23C, gammaTub37C, glu, Grip128, Grip163,
Grip75, Grip84, Grip91, Hira, Hmr, Invadolysin, Kat60, Klp61F, Klp67A, Lhr, luna, mgr, Mob4, msd5, mst, ncd, neb, Non1, Non2, Non3, Ns1, nudE, ph-p, pim, pont,
RecQ5, rod, Rpn10, sau, spas, Sse, ssp6, ssp7, t-Grip84, t-Grip91, thr, Top2, Vhl, vih, Vps33B, Zw10
